Organism: Homo sapiens
Source: DSigDB
Evidence: PubChem bioassay activity

Targets (5):
- AR (androgen receptor): Potency 13.4481 uM; Potency 21.1317 uM
- ATXN2 (ataxin 2): Potency 35.4813 uM
- EHMT2 (euchromatic histone lysine methyltransferase 2): Potency 23.7781 uM
- MTOR (mechanistic target of rapamycin kinase): Potency 2.9309 uM
- TDP1 (tyrosyl-DNA phosphodiesterase 1): Potency 9.4411 uM; Potency 16.7889 uM

Compound: paroxetine
